Organism: Rattus norvegicus
Source: Gene Ontology annotations
Aspect: biological process
Evidence codes: IMP mutant phenotype

Genes annotated directly (1):
- Egr1 (early growth response 1): involved in, IMP PMID:18723570

Further genes annotated to more specific terms (2):
Pdgfrb, Pdgfb

GO term: glomerular mesangial cell proliferation
The multiplication or reproduction of glomerular mesangial cells, resulting in the expansion of the population.
Identifier: GO:0072110
Parent terms: is a cell proliferation involved in kidney development; part of glomerular mesangium development
Child terms with annotated genes: metanephric glomerular mesangial cell proliferation involved in metanephros development (2)
